GO term: regulation of lymphocyte migration
Species: Gallus gallus
Database: Gene Ontology annotations
Description: Any process that modulates the frequency, rate or extent of lymphocyte migration.
Identifier: GO:2000401
Parent terms: is a regulation of mononuclear cell migration
Regulates: regulates lymphocyte migration
Child terms with annotated genes: regulation of lymphocyte chemotaxis (7); negative regulation of lymphocyte migration (2); positive regulation of lymphocyte migration (14); regulation of T cell migration (13)
Aspect: biological process
Evidence codes: IBA biological aspect of ancestor; IEA electronic annotation; ISS sequence or structural similarity

Genes annotated directly (2):
- MSN (moesin): involved in, IEA
- STK10 (serine/threonine kinase 10): involved in, IEA; ISS; IBA

Further genes annotated to more specific terms (18):
A0A8V0X7R9 ABL1 ADAM10 ADAM17 APP ASCL2 DOCK8 FADD ITGB3 JAM2 LRCH1 MADCAM1 P4HB PTK2B RIPOR2 SLC8B1 STK39 WNK1
